# structural constituent of postsynaptic actin cytoskeleton (GO:0098973)

Organism: Mus musculus
Source: miEAA, GO Annotations indirect mature

microRNAs (4):
- mmu-let-7b-5p
- mmu-miR-122-5p
- mmu-miR-136-5p
- mmu-miR-34a-5p
